# ZNF99 (zinc finger protein 99)

Organism: Homo sapiens
Source: ChEA3 tissue library, endocrine glands
Content: genes co-expressed with the factor in samples of this tissue

Co-expressed genes (300):
TNFRSF9, RSPH10B2, RSPH10B, CSMD3, PCDHB2, USHBP1, RP11-557J10.3, IL5RA, UBBP1, HSPB9, RDH5, CABYR, CTD-2179L22.1, SPINK1, NINJ2, RP13-93L13.2, CTSV, RPS26P3, L1TD1, ELP6, AC063976.7, C2CD4A, WNT7A, OR7D2, ALAS2,
HBZ, FGF8, INHBE, ADIPOR1, HES2, OLA1P3, RBM38, KLHL30, RP11-644F5.10, NACA4P, SLC5A10, CDKN2D, TENT5C, RNASE10, SLC4A1, HBD, STYX, RUNDC3A, DBF4B, SLC25A37, MEI1, RP5-827C21.1, RP11-220D10.1, AC023491.2, SLC7A14,
AB019441.29, HMGN2P7, FTH1P2, SURF2, COQ5, RPL10AP1, LRRD1, AC068137.13, HBQ1, AC138744.2, SOCS5P4, RP11-142L4.3, FGF4, RP11-577N1.2, RP5-972B16.2, CEP126, CTD-2576F9.1, RP11-748H22.1, EGFL8, PMCHL2, AC145141.1, RP1-278E11.3, RUNDC1, FLJ42102, KRTAP9-6,
SCRG1, HUNK, MAGEB10, CTD-2245F17.3, R3HDM4, ACKR2, NUDCD2, PNLIPRP1, AC110926.4, ZNF585A, CTC-454I21.3, SCAI, RP11-444E17.6, TMEM236, MDS2, RP11-74M13.4, SNX29P2, PA2G4P2, AP000936.1, NAIF1, PRLHR, KLHL7, USE1, TRIM58, FTH1P12,
TDRD3, MTCO1P25, NANOG, MTND6P22, AP1M1, PRAM1, SNX31, CYP3A4, RAB26, FLACC1, RNASEH1, C9orf78, SLC47A2, LAMTOR5, MROH8, TFPT, EPM2A, BNIP3L, NOG, MYO15A, PRR5, ARHGAP4, PNKD, DYNLRB1, RPL10P1,
CNDP1, SLC3A1, CES3, NR6A1, RPS20P22, TMEM205, RPS26P11, RP11-586D19.1, MYLK3, CTC-260F20.3, NOX4, TPTE2P2, TAFA5, S1PR2, HYKK, HOGA1, TMEM78, FFAR2, ZNF669, ASB11, CCDC159, ERCC1, ATCAY, PNMA2, RP11-214O14.1,
FAM186A, TSPAN31, RP11-25I15.1, AC107983.4, ZNF100, DOCK8-AS1, EFCAB3, GAPDHP58, TFR2, ZNF566, CRLF2, RP11-69H7.2, CATSPERH, HBB, TBXA2R, ST18, ACSL6, OMD, C17orf75, DELEC1, UBBP4, FIS1, CSMD2, RP11-571F15.3, DBF4,
NR1H4, NWD1, CEACAM8, AIRIM, UBB, UPK1B, CCL16, POM121L7P, FRMD1, SYNJ2BP-COX16, HBG1, NDUFA13, AC144530.1, TAL1, TTC9C, GPLD1, ARL6IP6, TTPAL, OGN, MBD5, RPL23P11, ARHGAP42P4, FUT1, PIF1, MKRN1,
CAMTA1, TVP23A, LRRC37A5P, ZNF846, TMSB15B, RPL7AP30, C9orf85, CHTF8, AFMID, RASSF9, ASB9, AC111200.2, TMEM70, GUSBP2, STK17A, RWDD2B, ZBTB8B, DCAF12, ESCO1, MYCBPAP, RPS4XP22, TCEANC2, LY9, ZNF470, AC104389.1,
ZNF570, HBM, ZNF596, ZNF285, RAD51D, SLC16A12, GALNT6, NDUFV3, CEP76, GPR155, DPY19L1P1, MRPS17P1, B4GALT3, CNKSR3, FYB2, EXOSC8, MAST1, CCBE1, STRA13, TYRO3, GUSBP3, AC018738.2, CYP3A43, PIM1, CFAP107,
CHST9, MACROH2A2, XXBAC-BCX105G6.12, IMMP1L, AMDHD1, PDZK1IP1, GINS3, AC074019.2, CYP4F62P, SEPTIN14, HBG2, TDP2, PIPOX, NIFKP4, GTF2IP11, FTH1P8, RPS3AP5, MROH7-TTC4, NCAM1, SMIM31, RPL7AP8, NMNAT1, MRPL55, PRR23C, KLRD1,
FMC1, SHROOM1, IL40, OPHN1, NUDT1, STMND1, RP11-507M3.1, HBA2, KB-1980E6.2, TBC1D30, ADAM29, ZNF716, HSP90AB7P, CFAP300, RP3-449O17.1, ZNF708, EBPL, ADCY10P1, MRPL54, MYCBP, AFG2A, RSKR, MTSS2, ZNF619, RPL5P5
